Organism: Caenorhabditis elegans
Source: WormBase anatomy annotations

Genes expressed here (14):
- ncr-2 (NPC intracellular cholesterol transporter 1 homolog 2): WBPaper00024550
- eak-6 (Tyrosine-protein phosphatase non-receptor type eak-6): WBPaper00027748 | enriched, WBPaper00061340; WBPaper00061651; WBPaper00065841
- daf-9 (3-ketosteroid oxygenase;Cytochrome P450): WBPaper00006519; WBPaper00032266 | enriched, WBPaper00061340; WBPaper00061651; WBPaper00065841
- tat-3 (Phospholipid-transporting ATPase): WBPaper00032240
- eakr-1 (SPX domain-containing protein): WBPaper00060491 | enriched, WBPaper00061340; WBPaper00061651; WBPaper00065841
- eak-7 (MTOR-associated protein MEAK7): WBPaper00036472
- daf-5 (Ski protein homolog): WBPaper00006391
- ncr-1 (NPC intracellular cholesterol transporter 1 homolog 1): WBPaper00024550
- sdf-9 (Protein sdf-9): WBPaper00027748 | enriched, WBPaper00061340; WBPaper00065841
- T22E5.6 (uncharacterized protein): uncertain, WBPaper00060491
- hsd-1 (3beta-hydroxysteroid dehydrogenase/Delta(5)-Delta(4) isomerase 1): WBPaper00031897 | enriched, WBPaper00061340
- eak-3 (Enhancer of AKt-1 null): WBPaper00031480 | enriched, WBPaper00061340
- daf-2 (Insulin-like receptor subunit beta;Protein kinase domain-containing protein;receptor protein-tyrosine kinase): WBPaper00040492; WBPaper00064632 | enriched, WBPaper00061651; WBPaper00065841
- eak-4 (Protein eak-4): WBPaper00027748 | enriched, WBPaper00061340; WBPaper00065841

Genes expressed here: WBPaper00040986 (5):
zip-8 ceh-41 rbm-26 sup-37 pgp-3

Genes expressed here: WBPaper00060491 (7):
- asic-1 (Degenerin-like protein asic-1)
- nlp-15 (Neuropeptide-Like Protein)
- F52E1.5 (Chondroitin proteoglycan 3)
- C06A1.3 (Putative serine/threonine-protein phosphatase C06A1.3)
- dhs-17 (Retinol dehydrogenase 14)
- B0034.5 (G-protein coupled receptors family 1 profile domain-containing protein)
- asp-9 (Peptidase A1 domain-containing protein)

Genes expressed here: enriched, WBPaper00061340 (276):
arf-1 arrd-2 arrd-22 atf-8 avr-15 B0228.1 B0238.9 B0302.5 bed-3 best-13 btb-11 C03G6.17 C09F12.2 C09G9.3 C13E3.1 C14A4.13 C15F1.2 C16C10.9 C17G10.6 C17H12.11 C27C7.1 C30G12.2 C32B5.13 C36B1.9 C46F11.6
C48B4.13 C53H9.3 cbd-1 ccch-1 ccch-5 CD4.11 ceh-39 ceh-75 cepr-104.2 clec-52 clik-2 clp-10 cls-3 cnnm-4 coel-1 col-177 col-53 col-63 col-68 col-98 comt-5 cpar-1 csr-1 cutl-12 cutl-24
cutl-28 cutl-8 cutl-9 cyp-14A2 cyp-33C3 D1086.19 D2030.12 dhs-15 din-1 dnc-6 dnj-14 dpy-31 egg-1 egl-46 exc-14 F10G7.12 F16F9.1 F18A11.5 F19B2.6 F22F4.5 F23H11.4 F25H5.2 F26A1.3 F26A1.8 F26F12.3
F28C10.3 F32A5.4 F32A5.8 F32D1.8 F35G2.3 F36A4.5 F36H1.11 F37B12.1 F39F10.4 F40G9.7 F43D2.6 F44D12.6 F47D12.6 F47E1.1 F49C5.7 F49H12.3 F53A9.3 F53C3.11 F54C1.1 F54C8.6 F55G11.2 F56F11.4 F56H9.6 F57F5.3 F58E6.11
F59E11.2 fbxb-101 fbxb-104 fbxb-118 fbxb-17 fbxb-6 fipr-27 fipr-7 fkh-4 fkh-8 fln-2 fmi-1 fmo-4 frpr-3 gad-2 gldi-5 gln-5 gmap-2 gpx-5 grl-12 grl-2 gst-2 gst-35 gst-5 gsto-1
gtnt-51 H03A11.2 H04D03.4 H09F14.1 H24K24.2 hex-3 hil-7 hil-8 his-66 htp-3 ints-3 K02D10.8 K02E2.11 K05B2.2 K06H7.1 K11D12.8 kin-34 kvs-3 kvs-4 lag-1 lbp-1 let-23 lgc-27 lin-14 lin-3
lips-10 lntl-1 lpr-3 lpr-4 lpr-6 lst-1 lst-2 lsy-12 M01A8.1 M01G12.9 M04C9.3 M163.7 mam-5 melo-1 mes-3 mex-6 mltn-4 mom-1 mut-14 nas-14 ncs-1 ncx-8 nex-3 nhr-11 nhr-208
nhr-228 nhr-35 nlp-59 npp-25 npr-3 osgn-1 pac-1 pacs-1 pap-3 perm-5 pes-23 pifk-1B ppw-1 pqn-25 prde-1 ptr-22 R01H2.4 R05C11.4 R05D7.2 R05G6.3 R05H5.3 R07B1.11 R13H4.7 rga-6 rgs-6
scav-5 skr-13 slt-1 sma-4 smex-2 smz-2 soc-1 spp-24 srd-41 srd-45 srd-46 sre-12 sre-39 sre-40 srh-184 srp-6 srt-23 sru-36 sru-8 srw-85 srw-86 srx-74 stg-2 str-108 str-23
svh-1 syx-4 T01H3.2 T02B11.6 T04G9.7 T06E4.21 T19E7.6 T19H5.6 T21E8.6 T23B5.3 T23B7.2 T24E12.10 tba-7 tpst-1 tre-2 ttr-26 txdc-12.2 vab-3 wrt-9 Y105E8A.13 Y110A2AL.7 Y15E3A.5 Y22D7AL.6 Y38A10A.11 Y39G8C.2
Y45F10D.14 Y47D3A.13 Y48G1C.5 Y50D4C.5 Y51H4A.13 Y53F4B.7 Y54G2A.36 Y57G11C.5 Y59C2A.2 Y62H9A.14 Y65B4BL.4 Y66D12A.19 Y6B3B.1 Y71A12B.10 Y75B8A.39 ZC13.1 ZC15.10 ZC239.21 ZC239.6 ZC334.12 ZC84.7 zig-3 ZK688.7 ZK742.4 ZK899.6
ztf-25

Genes expressed here: enriched, WBPaper00061340; WBPaper00061651; WBPaper00065841 (8):
ceh-8 clc-31 eakr-2 eakr-3 eakr-4 sel-7 stl-1 xxxp-1

Genes expressed here: enriched, WBPaper00061340; WBPaper00065841 (8):
- hsp-16.21 (SHSP domain-containing protein)
- strt-10 (START domain-containing protein 10)
- K12G11.6 (BPTI/Kunitz inhibitor domain-containing protein)
- Y53G8AM.8 (HTH CENPB-type domain-containing protein)
- phf-33 (PHD-type domain-containing protein)
- F10G8.2 (Protein kinase domain-containing protein)
- T19C3.5 (LBP/BPI/CETP family protein)
- T19C3.6 (uncharacterized protein)

Genes expressed here: enriched, WBPaper00061651; WBPaper00065841 (18):
aqp-2, C29F9.6, cutl-20, F23C8.13, F57A8.1, gst-7, lep-5, obr-2, pept-3, ptp-10, T09B9.3, T16A9.3, try-16, vab-8, W03G11.4, Y116A8C.7, Y116F11A.6, ZK470.1

Genes expressed here: enriched, WBPaper00061651 (26):
cgef-1 cTel55X.1 dap-1 F28E10.1 F35D2.2 F39E9.7 F42C5.9 fat-4 fbxa-146 fbxa-24 hsp-90 lir-1 M01H9.3 nssp-44 pbs-4 pir-2 pkhm-2 R05H11.2 rpl-21 rpl-31 rpl-39 rps-15A T19D12.6 T22C1.6 tam-1
W05G11.8

Genes expressed here: enriched, WBPaper00065841 (160):
aakg-4, acc-3, acsd-1, anr-27, B0041.11, B0207.10, B0207.9, bus-6, C01A2.1, C01H6.3, C03C11.1, C04E6.12, C04F12.8, C05C12.6, C08E8.10, C08E8.3, C09H10.5, C15H11.1, C15H11.10, C15H9.2, C17H11.5, C24H12.1, C33E10.3, C48B4.3, C54G4.4,
cat-6, ceh-10, ceh-62, cfi-1, cht-1, cng-1, cpg-19, cri-1, cutl-15, cyp-34A6, D1086.2, D2092.10, dhs-29, drn-1, dyc-1, dzpr-1, E02A10.3, exh-1, F13D12.8, F13E9.11, F14H8.8, F16C3.1, F18G5.6, F20G2.6, F25E5.9,
F26A10.2, F26A10.6, F29B9.12, F30A10.3, F32D1.11, F34H10.4, F40E3.5, F47G3.3, F55C12.4, F55D10.4, F55G1.1, fbxb-45, frpr-4, gcy-32, gda-2, glb-23, glb-32, glc-4, gpa-14, H04M03.3, H12D21.11, H35B03.1, hil-1, his-62, hsp-16.41,
igcm-4, irk-2, K02E10.5, K02E7.6, K05C4.3, K07A1.20, K08C7.4, K08E7.6, lin-11, linc-10, lit-1, lnp-1, lron-14, M05D6.9, madd-2, mcm-10, mlt-10, mrrf-1, ncs-6, nhr-209, nhr-4, nhx-4, nlp-68, npr-27, npr-30,
npr-43, nssp-73, oac-59, pdl-1, pho-4, pitp-1, pqn-18, R04E5.7, R05F9.7, R11.3, R11G1.2, rgs-7, rrf-2, sacm-1L, scd-2, sol-2, spe-9, srab-6, srj-9, srw-44, sta-1, sto-2, str-252, sue-1, T01B6.1,
T04F8.3, T19D7.7, T20D4.19, T24D5.2, T26H5.6, T27E4.7, tcl-2, trk-1, tyr-2, unc-75, ver-4, W03G1.5, W03G11.14, W03G11.8, W04C9.5, W06F12.2, W10C4.1, Y105C5A.1268, Y13C8A.4, Y47D3A.20, Y52B11A.4, Y54G2A.21, Y57G11C.46, Y59E1B.1, Y70G10A.3,
Y71A12B.23, Y71A12B.8, Y7A5A.11, Y7A5A.22, Y81B9A.3, Y9C12A.1, ZC328.3, ZC404.1, ZK673.6, ZK721.3

Structure: XXXL
Embryonic head hypodermal cell
Identifier: WBbt:0004581
Parent terms: is a XXX cell; part of anterior ganglion (post)
